# enhanced S-cone syndrome

Organism: Mus musculus
Source: Alliance of Genome Resources disease annotations
Evidence codes: TAS traceable author statement

A retinal disease that is characterized by early onset night blindness, hypersensitivity to blue light, and in some cases a more general retinal degeneration.

Associated genes (2):
- Nr2e3 (nuclear receptor subfamily 2, group E, member 3): implicated, TAS (Nr2e3<rd7>) PMID:10805811; TAS (Nr2e3<rd7>) PMID:16110338
- Nrl (neural retina leucine zipper gene): implicated, TAS (Nrl<tm1Asw>) PMID:21659555

Identifier: DOID:0090059
Synonyms: clumped pigmentary retinal degeneration; ESCS; Favre hyaloideoretinal degeneration; Goldmann-Favre syndrome; retinoschisis with early hemeralopia
Parent terms: is a autosomal recessive disease; is a syndrome; is a retinal degeneration; is a Vision Disorders; is a Hereditary Eye Diseases
Child terms with annotated genes: enhanced S-cone syndrome 1 (1); enhanced S-cone syndrome 2 (1)
